Cell type: Vascular cell, Brain
Species: Mus musculus
Database: CellMarker 2.0
Papers: Single-cell profiling of the developing mouse brain and spinal cord with split-pool barcoding. Science (New York, N.Y.) 2018 (PMID 29545511) | Human iPSC-derived mature microglia retain their identity and functionally integrate in the chimeric mouse brain. Nature communications 2020 (PMID 32221280) | Functional and molecular heterogeneity of D2R neurons along dorsal ventral axis in the striatum. Nature communications 2020 (PMID 32327644) | Changes in genome architecture and transcriptional dynamics progress independently of sensory experience during post-natal brain development. Cell 2021 (PMID 33484631)
Tissue: Brain
Condition: normal

Marker genes (7):
- Col1a2 (collagen, type I, alpha 2): experiment (PMID 29545511)
- Flt1 (FMS-like tyrosine kinase 1): experiment (PMID 32327644)
- Gata2 (GATA binding protein 2): experiment (PMID 32327644)
- Mgp (matrix Gla protein): experiment (PMID 32221280)
- Myl9 (myosin, light polypeptide 9, regulatory): experiment (PMID 32221280)
- Sox18 (SRY (sex determining region Y)-box 18): experiment (PMID 32327644)
- Vtn (vitronectin): experiment (PMID 33484631)
